Organism: Homo sapiens
Source: miEAA, miRPathDB GO Biological process mature

microRNAs (1):
- hsa-miR-133a-3p

microRNA set: regulation of intracellular cholesterol transport
